retinoid X receptor binding
Homo sapiens, miEAA, miRPathDB GO Molecular function mature

microRNAs (4):
hsa-miR-10b-5p hsa-miR-125b-5p hsa-miR-138-5p hsa-miR-34a-3p
